Organism: Canis lupus familiaris
Source: Gene Ontology annotations
Aspect: molecular function
Evidence codes: IBA biological aspect of ancestor; IEA electronic annotation

Genes annotated directly (3):
- SIGLEC1 (sialic acid binding Ig like lectin 1): enables, IBA; IEA
- HIPK2 (homeodomain interacting protein kinase 2): enables, IEA
- TSG101 (tumor susceptibility 101): enables, IEA

GO term: virion binding
Binding to a virion, either by binding to components of the capsid or the viral envelope.
Identifier: GO:0046790
Parent terms: is a protein binding
